Compound: phenacetin
Species: Homo sapiens
Database: DSigDB
Evidence: PubChem bioassay activity

Targets (1):
- CYP1A2 (cytochrome P450 family 1 subfamily A member 2)
